Organism: Homo sapiens
Source: MSigDB 2026.2.Hs, GO biological process

Members (23):
ANKRD11 CHD7 CLDN5 CRISPLD1 CRISPLD2 EDNRA EP300 MSX1 MYH3 NIPBL PRICKLE1 PTPN11 RAB3GAP1 RRAS SKI SOX3 STRA6 TBX1 TGFB1 TGFB2 TGFB3 WNT5A ZIC3

Gene set: GOBP_FACE_DEVELOPMENT
face development
Exact source: GO:0060324
